OXGR1 IDG GPCR ARCHS4 coexpression
Homo sapiens, Enrichr library ARCHS4 IDG Coexp

Set type: genes whose expression correlates most with the named gene across public RNA-seq samples
Resource: http://amp.pharm.mssm.edu/archs4

Genes (299):
ABCC8 AC002543.2 AC006028.11 AC009502.1 AC090958.5 AC092881.1 ACOXL ACSM6 ACVR2A AF011889.5 AF196972.4 AK2P2 AKAP11 AKAP9 AL049758.2 ANKRD34C ANO5 AOPEP AP000343.1 ARHGAP32 ARIH1 ATOSA BMPR1A BNIP2 BNIP3P11
BPNT1 BTBD18 C17orf107 C7orf25 CASR CBLL1 CCDC73 CCT8P1 CD46P1 CDK8 CDKN1C CDON CEP15 CEP43 CFC1 CH17-260O16.1 CHGB CIROZ CKMT1B CNTLN COA3 CPEB4 CTA-246H3.8 CTAGE7P CTC-287O8.1
CYB561 CYP4F24P DAP3P1 DCUN1D1 DHX35 DHX36 DRC12 DSPP DZIP1 EFNA5 EMC2 ENPP2 EPB41L5 ERGIC2 EVC2 FAM107A FAM163A FAM174B FAM24B FAM27B FBXO42 FBXO8 FBXW4P1 FCF1P7 FER
FICD FLRT2 FMO6P FOXG1 FTH1P25 FXYD2 G6PC2 GAD2 GCK GFOD3P GFPT1 GIPR GLRB GNPAT GOLGA8H GPATCH2 GPBP1 GPR62 GPRASP3 GPRC5A GRIA1 GTF2IP13 H4C15 HEPACAM2 HNRNPABP1
HOOK3 HS3ST1 HSPA8P15 HTATSF1P1 HYLS1 ICA1L IFNL3P1 IMMTP1 INO80D INS JAZF1 KAT6B KBTBD13 KCNB2 KCNH6 KCNJ2 KCNK16 KCNK17 KCNMB2 KIAA0586 KIF21A KLF7 KLHL2 KLHL28 KRT8P24
KRT8P39 KRT8P9 LINS1 LL0XNC01-116E7.5 LNPK LOXL4 MAFIP MAGEE1 MAML3 MAPK1IP1L MAPK6 MARCHF6 MARCKSL1P2 MARVELD2 MAST3 MC5R MIEF1 MLLT3 MMRN2 MOB1B MTERF3 MTMR4 MTPAP MYO3A NABP1
NANOGP5 NEUROD1 NHLH2 NTNG1 NUDT3 NUP50 NVL OBP2B OCLN OPN5 OR13E1P OR7E59P PAICSP1 PAK5 PAPSS2 PARM1 PARS2 PATJ PCDHA5 PCDHB12 PCDHB15 PCMTD1 PCSK1 PCYOX1 PENK
PHC3 PHF10 PIGK PIGV PLD5 PLEKHA3 PLRG1 POLE2 POMGNT2 PPIAP2 PPP2R5E PRDM11 PRDM2 PTEN PTPN2 PTPRN QPCT RAB12 RAD17 RANP8 RAP1GDS1 RDH10 RNF128 RP1-102G20.4 RP1-138B7.4
RP1-281H8.3 RP11-1365D11.1 RP11-159H10.4 RP11-214K3.25 RP11-280O24.3 RP11-306K13.1 RP11-311D14.1 RP11-33A14.3 RP11-358L22.2 RP11-409K15.1 RP11-424M22.1 RP11-433O3.1 RP11-482L11.1 RP11-525G12.1 RP11-5A11.1 RP11-617J18.1 RP11-628J14.1 RP11-689J19.1 RP11-694O4.1 RP11-713H12.1 RP11-713H12.2 RP13-210D15.8 RP13-39P12.2 RP4-734P14.4 RP5-1173I20.1
RPL21P23 RPL23AP52 RPL35AP23 RPLP1P13 RPS10P16 RPSAP70 SAMD12 SAR1B SAXO6 SCGN SELE SETD2 SGCB SH3RF1 SLC22A15 SLC2A13 SLC39A11 SLITRK2 SNCAIP SNRPGP15 SOSTDC1 SSTR2 ST13P10 ST13P12 ST18
STPG2 SUCLA2P3 SYNGR4 TBC1D24 TEX10 TGIF2 THAP12 TINF2 TMEM125 TMEM196 TNFRSF11A TNRC18P2 TOP2B TRPM6 TSPAN12 TSPYL1 TTC39A TTPA TTPAL UBE2Q2P16 ULBP1 UMAD1 USP46 VDAC1P10 VN1R76P
WNT4 WWOX XRRA1 XXBAC-BPG111L9.8 YPEL5P2 Z97634.3 ZC3H18 ZCWPW2 ZDBF2 ZDHHC17 ZDHHC2 ZFP37 ZMYM5 ZMYND12 ZNF16 ZNF334 ZNF347 ZNF433 ZNF501 ZNF527 ZNF568 ZNF827 ZNF841 ZPLD1
